Organism: Homo sapiens
Source: miEAA, NPInter precursor

microRNAs (2):
- hsa-mir-107
- hsa-mir-6838

microRNA set: ARHGAP5
